Organism: Canis lupus familiaris
Source: Gene Ontology annotations
Aspect: biological process
Evidence codes: IEA electronic annotation

Genes annotated directly (1):
- DAPK2 (death associated protein kinase 2): involved in, IEA

GO term: positive regulation of eosinophil chemotaxis
Any process that activates or increases the frequency, rate or extent of eosinophil chemotaxis.
Identifier: GO:2000424
Parent terms: is a positive regulation of granulocyte chemotaxis; is a positive regulation of eosinophil migration; is a regulation of eosinophil chemotaxis
Regulates: positively regulates eosinophil chemotaxis
